Organism: Caenorhabditis elegans
Source: WormEnrichr library Coexpression Predicted GO Biological Process 2018
Set type: genes predicted for the term from their co-expression with genes already linked to it

Genes (200):
aat-3 abts-3 acy-3 aex-3 agef-1 ajm-1 alg-1 apa-2 atgp-1 B0198.3 blmp-1 bug-1 C24A8.6 cam-1 camt-1 cbp-1 ccb-1 ceh-14 cfi-1 chc-1 che-3 ckr-2 col-99 cpna-5 crb-1
cst-2 daf-1 daf-19 daf-3 daf-4 daf-5 daf-8 ddr-1 deb-1 dep-1 dgk-1 dlg-1 dop-5 dyc-1 dyn-1 dys-1 eat-6 egl-10 egl-19 egl-2 egl-27 egl-30 egl-8 elks-1 emb-9
epg-5 eps-8 exc-7 F10E7.9 F43B10.1 feh-1 frm-3 fzr-1 gap-1 gbb-1 gbf-1 gck-4 gpa-7 gpb-1 grdn-1 grk-2 hda-4 hecd-1 hif-1 hlb-1 hlh-30 hpo-11 ida-1 jac-1 jmjd-3.1
jnk-1 jph-1 kcc-2 kin-1 kin-2 klc-2 kpc-1 lad-2 lam-2 ldb-1 let-2 let-526 let-711 let-805 lgc-39 lin-14 lin-17 lin-59 lrch-1 lrk-1 lrp-2 madd-2 magi-1 mca-3 mig-6
mnk-1 mrck-1 myrf-2 nca-2 nep-2 nhl-2 nkb-1 nlg-1 nsf-1 olrn-1 pac-1 par-1 pcf-11 pde-3 pde-4 phkb-1 pifk-1A pkc-1 plc-1 plx-1 plx-2 pry-1 ptl-1 ptp-3 qui-1
rabx-5 rbc-1 rbf-1 rimb-1 rpm-1 sad-1 sam-10 sax-7 sca-1 sea-2 sec-16A.2 sel-2 set-16 shn-1 slo-1 sma-1 sma-9 spc-1 sqd-1 ssl-1 sup-26 sup-37 syd-1 syd-2 syg-1
syg-2 tax-6 tbc-17 ten-1 tftc-1 tln-1 tmc-1 tol-1 tpa-1 trk-1 trp-2 tsg-101 tub-2 unc-10 unc-103 unc-11 unc-116 unc-13 unc-14 unc-16 unc-18 unc-2 unc-26 unc-32 unc-33
unc-34 unc-36 unc-40 unc-41 unc-44 unc-51 unc-53 unc-68 unc-7 unc-70 unc-73 unc-79 unc-80 unc-82 unc-83 unc-9 vab-1 vab-10 vab-19 vps-50 wnk-1 zag-1 zfh-2 zfp-1 zoo-1

Gene list: positive regulation of reproductive process (GO:2000243)
